Regulator (lncRNA or gene): BHLHE40 (basic helix-loop-helix family member e40)
Species: Homo sapiens
Database: LncTarD

Negatively regulated targets (1):
- LINC00458 (long independently transcribed non-coding RNA 458): Vascular smooth muscle cell calcification/senescence, transcriptional regulation, senescence(-); PMID 32483833
